gna14
Homo sapiens, Harmonizome dataset GeneRIF Biological Term Annotations

guanine nucleotide binding protein (G protein), alpha 14. This gene encodes a member of the guanine nucleotide-binding, or G protein family. G proteins are heterotrimers consisting of alpha, beta and gamma subunits. The encoded protein is a member of the alpha family of G proteins, more specifically the alpha q subfamily of G proteins. The encoded protein may play a role in pertussis-toxin resistant activation of phospholipase C-beta and its downstream effectors.[provided by RefSeq, Feb 2009] (NCBI Entrez Gene Database, 9630)

Set type: biological term
Association: gene-biological term associations from literature-supported statements describing functions of genes
Measurement: association by literature curation

Genes (4):
- GNA14 (G protein subunit alpha 14)
- NOXO1 (NADPH oxidase organizer 1)
- TNF (tumor necrosis factor)
- TNFRSF1A (TNF receptor superfamily member 1A)
